tail
Pristionchus pacificus, WormBase anatomy annotations

posterior region, from rectum to the end

Identifier: WBbt:0005741
Parent terms: is a body region

Genes expressed here (1):
- PPA11519: WBPaper00040023
